Organism: Homo sapiens
Source: Harmonizome dataset DISEASES Text-mining Gene-Disease Association Evidence Scores
Set type: disease
Association: gene-disease associations from automated text-mining of biomedical literature
Measurement: association by text-mining

Genes (76):
FH, COL4A6, IVL, COL4A5, FLCN, RGS7, KPNA6, MED12, SDHB, COL4A4, MAP1LC3C, GNRH1, COL4A3, CLEC2A, CHML, CALD1, EXO1, HIF1A, SDHC, PRCC, LHCGR, PGLS, PIK3R3, ANO1, LDHA,
MET, CD34, SDHD, PDE8B, ELOB, ELOC, PDE11A, TAB1, KMO, PGR, CUL2, SLC2A1, OPN3, ACO2, TP63, HRC, YARS1, COL4A2, PTCH2, KEAP1, ESR1, ASL, CUL3, TFEB, USF2,
HTN3, TBK1, EBAG9, COL4A1, LARGE1, SDHA, LMX1B, ARID1A, GART, ALK, CDC73, TSC2, HMOX2, NF1, NID1, SRF, PKM, LAMB2, BNIP3, RPS6, CHEK2, HMGA2, F8, EWSR1, PDGFB,
NF2

Set: leiomyomatosis
